Gene list: NCI-H345
Species: Homo sapiens
Database: Harmonizome dataset GDSC Cell Line Gene Expression Profiles
Description: Small cell lung cancer cell line. (BRENDA Tissue and Enzyme Source Ontology, BTO_0003019)
Set type: cell line
Association: gene-cell line associations by differential expression of gene across cell lines
Measurement: gene expression by microarray

High expression (269):
CDKN2D, GPR6, SLC25A44, DONSON, CHAF1B, MYT1L, GET1, FGF14, LAMTOR2, SS18L1, RMST, RAB4B, EFHC1, CARTPT, SYNJ1, IFT70A, PCDH11Y, ZNF302, ZNF571, CEP162, CENPI, CCP110, SPAG16, PHF8, WSB2,
ZDHHC13, TRAPPC10, MAP6D1, SAP130, SPA17, SERPINA2, PRKX, TRIM36, ING2, VPS13A, SCGN, RALGPS1, CLXN, SMYD3, ACAD8, SDK2, ZNF204P, NOVA1, MSH2, REV3L, KIF24, TAS2R7, BTBD8, KNTC1, VPS45,
ZMYND10, PHTF1, PCP4, APPL1, GP2, GHRH, CCNE2, TBCB, POLA1, TTC3, PCSK2, CCNT2, POP4, GPRASP1, SPAG6, CENPA, NME5, SAXO6, RALGAPB, CCNE1, CDKN1B, WDHD1, ELMO2, SNCAIP, RALGAPA1,
HRH3, ACAP2, GMCL1, PRPS2, SMC6, NELL1, CETN2, GON4L, BTG3, CAMSAP1, CBFA2T2, OR51E2, ZNF711, CRHR1, DISC1, SPC25, ZDHHC17, SLC27A3, DNAI7, GRP, CEP41, XCL1, APPL2, CACNA1A, SRR,
MATCAP2, PIGN, ZNF322P1, KIF5C, PAX9, ARID4A, KCNA1, NCAPD3, MAGI2, APLP1, NCAPG2, FIG4, FGF12, PURG, DSCAM, APAF1, FBXO21, KATNA1, MSH6, ZNF345, FRAS1, NAV3, SEMA6D, GLE1, TECTA,
ZNF334, PRUNE1, ZNF257, B3GAT1, FOXB1, DNAAF1, KIDINS220, HTR1D, CXXC4, LSM14B, ZNF146, PSMC3IP, BOLA1, CENPS, DYNLT1, HNRNPA0, ARL6IP1, PGAP1, DYRK1A, MTCL1, SNAP25, UBE2Q1, MPPED1, ATP2B3, ADCY1,
PCYOX1, FN3KRP, KIF3A, POLD3, PIGF, DRC3, FAM234B, CDHR1, CAMTA1, CASP8AP2, HIRIP3, SYT11, TFCP2L1, ARHGAP33, DYNC2I1, RIPPLY3, PARP2, RBM8A, CDC25C, ATG4A, CNOT6, DYNC1I1, XRCC5, AZIN1, MTCP1,
CTNNBIP1, PDE4DIP, DGKB, IRAK1BP1, PSMD8, ACYP1, ZNF37BP, GCA, TMSB15A, EPHA7, BBS10, ASCL1, TUBG1, ANKS1B, PRKRA, IFNA1, PTPRT, GADD45G, ZNF750, WDR25, EDA2R, ID4, SH3GL2, KCNMB2, SEH1L,
LTN1, UNG, NLRP1, CDKN2C, ZNF706, NKX2-1, ACAA2, DPP6, PAH, IFT81, PDE1B, SLC2A3P1, ACTR1A, SPPL2B, RELN, KHK, KHDC4, ZBTB16, TBCCD1, ATP4B, KLF11, NBPF10, GNG4, FXYD6, SEC61A2,
SPIDR, CTNNA3, CDKL2, RBBP9, ATRN, CYP1A1, FANCL, INSM1, DDC, CEP85, MNS1, OR7E19P, TMEFF1, NFYA, ZFP37, LYPD1, SPATA6, CALCB, CDH22, PDE6D, KIF18A, CACNA1B, GABBR2, ORC3, FUT9,
NEB, NASP, GRIA2, TRO, ST18, PNMA1, SMG5, ZFP30, SPAST, DKFZP586I1420, WRN, LSP1, KLHL2, MMP26, PCSK1, PIGA, PCDH11X, CRYBG2, IQCH

Low expression (205):
SLC1A5, TRMT2A, RAD23A, TMBIM1, GADD45GIP1, DCN, ACY1, MRPL16, TYRO3, SEC24A, SCO2, JUNB, PPP2R2A, TMBIM6, MRM1, SNU13, PSMB10, ECSIT, IGF2BP2, GET3, CHMP7, PHOX2A, H2BC6, GSTO1, DELE1,
ASB9, FXN, ZFP36L2, IER2, SSR1, ADRA1A, GBF1, HEG1, PAK1IP1, BMP1, TRMT1, TRAM2, AVEN, MRPL40, PTPN14, SHMT2, HEXIM1, ERMAP, ETFB, REST, PAPPA, ATF1, GRPEL1, SLC7A6, RPL37,
SREBF1, OCEL1, NSMAF, TAGLN2, PLOD1, MKNK2, SLC9A5, STX10, STEAP1, TMEM161A, PEBP1, QDPR, KARS1, ETHE1, FKBP11, FARS2, LETMD1, APOBEC3C, MCF2, TOB2, ZNF217, SLC16A6, MSRA, TXNDC5, RPL10L,
TMEM63A, FHIP2B, IFITM3, ARF3, IFITM2, YARS1, SUCLG2, SH3BGRL, FOLR3, MOB3B, COMT, AMOTL2, LGALS1, MRPL35, MCRS1, ZNF148, EFNA4, ZNF444, ADAP2, FURIN, TKT, HDGF, PPARD, KHNYN, NCOA4,
CDV3, RHBDF1, FNDC3B, H2BC4, PROCR, LDLR, CIZ1, UBA7, TIGD6, MRPS2, EIF3D, IL12RB1, TIMP1, MAP2K5, DECR1, SCAF11, PSKH1, UAP1L1, SPOCK2, ZBTB7A, RNH1, ANXA2P3, RHOC, MYO15A, C1QBP,
OLR1, SEC14L4, EPRS1, TNFRSF10B, DECR2, CDK6, EMP3, LGTN, POLL, DMTN, H2AC6, REEP4, PCDHGA11, ISG15, HERPUD1, EHBP1L1, SLC8B1, SGK3, ARR3, TXNRD2, RFXANK, DDX54, RPL12, BCL3, HMG20A,
IL17RC, RARG, POLR3G, IRAK4, ANKRD13C-DT, TK2, KLK2, GALNT6, NMT1, FASN, AP5Z1, CAMK1, KPTN, RPL13, TIAL1, NBN, ANKRD17, PPP1R3D, SULT1B1, PSMD5, EIF4E2, RPH3A, ZHX2, DOCK6, NOP10,
SLC16A5, ASCC1, TSC22D2, TM9SF3, TNIP1, GATAD2A, GSPT1, ZZZ3, MADCAM1, AKAP8, UBIAD1, IARS1, BAG3, EDAR, CPSF6, PSAP, REXO2, ABTB2, TNFRSF9, GJA4, ASB8, ATP2A2, WDR46, CXCL2, CCNT1,
CCDC85B, DNAJC17, PLIN3, AOX1, CCND1
